Organism: Homo sapiens
Source: Enrichr library UK Biobank GWAS v1
Set type: genes mapped to variants associated with a trait
Resource: https://www.ukbiobank.ac.uk/tag/gwas/

Genes (328):
ABCC5 ACKR2 ACOXL ADAMTS6 ADCY5 ADCY9 ADGRL3 ADRB2 AFF2 AFF4 AKAP13 AKR1D1 AMPH ANKRD55 ANO10 ANXA5 AP1M1 APBB1IP ARHGAP1 ARHGAP25 ARHGEF11 ARRDC2 ATF7 B3GNT7 BACH2
BAZ2B BCAR3 BCL2 BCL2A1 BCL6 BCL7B BEND3 BMF C20orf202 C3 C9orf163 CAPN3 CCND3 CCR2 CD69 CDC5L CDK6 CDKN2B CEBPA CEBPB CEBPD CEBPE CELA3B CEP85 CHCHD6
CHD7 CHD9 CHRDL1 CHSY1 CIITA CIMAP1B CMKLR1 CNBP CNTN5 COQ2 COX6A1P2 CREB5 CRYBG2 CSF3R CWC22 CX3CR1 CXCL2 CXCR1 CXCR4 DACH1 DCAF12 DDB2 DDX6 DEFA5 DEFB1
DENND4A DHX16 DHX35 DIPK1A DLEU1 DLG2 DNAJC25 DOC2A DOCK10 DOCK8 DOCK8-AS1 EBF1 EBLN1 EGFL6 EGR2 EIF4E3 ELF1 ELL EPB41L4B EPHA3 EPS15L1 EXOC3L2 FADS2 FAM117B FAM178B
FCER1G FFAR2 FKBP5 FLI1 FLT3 FNBP1L FNTA FOLH1 GANC GATA3 GCKR GCLC GCNT2 GFI1 GFRA2 GHR GLG1 GNA15 GNG10 GPR157 GPR35 GPR88 GSDMC HCK HECTD4
HFE HGSNAT HHIPL1 HLA-C HLA-DRB5 HLX HNRNPR HOXA9 HSPA1L ID2 IFIH1 IFITM2 IKZF1 IL17RA IL27 IL38 IL6R IMMP2L IRF2BP2 IRF8 ISY1 ITGA4 IVNS1ABP JMJD1C KCNN2
KCNN4 KDELR2 KDM4B KDM6B KLRC1 KLRC2 KRI1 KSR1 LEPROT LINC01565 LPAR1 LPP LRP2 LRRC25 LRRC28 LRRC8B LSM3 LSP1 LTBR LYN LYZ LZTFL1 MADD MAGEB5 MALL
MAML1 MAP3K19 MARK3 MCL1 MED1 MED24 METRNL MLXIPL MMP16 MPZL2 MYO16 MYO1G MYRF MYT1L NCK2 NCOR1 NEGR1 NEK6 NFE2 NFE2L3 NFIX NFKB1 NID1 NINJ2 NKX2-3
NKX6-3 NLRP12 NOS1AP NRXN3 NUP160 OBP2B OR2B11 OR2J3 OR2L5 OR4A16 OR4A47 OR4C13 OR4C46 ORC4 OSER1 OTUD4 PCDH7 PCDH9 PCGF3 PDGFRB PICALM PID1 PIK3AP1 PLAGL1 POLR1H
PPM1E PPP2R5A PRORP PSMD3 PSMG1 PTBP1 PTEN PTGDR PTPRC RAD51B RASA2 RCOR2 ROR1 RPL13A RREB1 RRP12 RUNX1 RYBP S100A8 S100A9 S1PR1 S1PR3 SCARB1 SCUBE3 SEC61A1
SELL SEMA6C SERTAD1 SERTAD2 SFN SH2B3 SH3BGRL SIGLEC9 SLC22A31 SLC25A24 SLC35F5 SLC38A12 SLC41A1 SLC44A4 SLC7A10 SLITRK1 SNHG32 SOAT2 SORCS1 SP7 SPANXN1 SPEF2 SPHK1 SPIDR SPRED2
SRSF3 ST3GAL5 ST6GAL2 STARD7 SURF6 SV2A SVEP1 TBC1D1 TBC1D14 TCF7L2 TCP11 TENT5A TENT5C TEX19 TGFBR3 TGIF1 THADA TLL1 TLR4 TLR5 TMCC1 TMEM156 TNFRSF10C TNFRSF13B TNFSF10
TNFSF13B TRIB2 TRIM31 TRIM37 TRPS1 TSLIG3B TSPO TTLL12 TUBD1 UBASH3B UBE2E3 UBE2V2 UBR2 UBXN2A ULK3 UNC13B UQCRFS1 VLDLR VMP1 VPS72 VWC2 WDCP WNT8A ZBTB16 ZC4H2
ZNF516 ZYG11B ZYX

Set: Monocyte percentage 30190 raw
